phyllodes
Homo sapiens, Harmonizome dataset GeneRIF Biological Term Annotations

Set type: biological term
Association: gene-biological term associations from literature-supported statements describing functions of genes
Measurement: association by literature curation

Genes (29):
- SIX1 (SIX homeobox 1)
- GLUD1 (glutamate dehydrogenase 1)
- CTNNB1 (catenin beta 1)
- AXL (AXL receptor tyrosine kinase)
- MME (membrane metalloendopeptidase)
- EGFR (epidermal growth factor receptor)
- CA9 (carbonic anhydrase 9)
- CDH1 (cadherin 1)
- ESR2 (estrogen receptor 2)
- UCHL1 (ubiquitin C-terminal hydrolase L1)
- SLC1A5 (solute carrier family 1 member 5)
- GATA3 (GATA binding protein 3)
- TP53 (tumor protein p53)
- RB1 (RB transcriptional corepressor 1)
- CDKN2A (cyclin dependent kinase inhibitor 2A)
- IGF2 (insulin like growth factor 2)
- BIRC5 (baculoviral IAP repeat containing 5)
- KIT (KIT proto-oncogene, receptor tyrosine kinase)
- CGB3 (chorionic gonadotropin subunit beta 3)
- TWIST1 (twist family bHLH transcription factor 1)
- VEGFA (vascular endothelial growth factor A)
- HIF1A (hypoxia inducible factor 1 subunit alpha)
- CD34 (CD34 molecule)
- PAX3 (paired box 3)
- MKI67 (marker of proliferation Ki-67)
- MIR21 (microRNA 21)
- ST6GALNAC2 (ST6 N-acetylgalactosaminide alpha-2,6-sialyltransferase 2)
- AR (androgen receptor)
- GLS (glutaminase)
